signal recognition particle receptor complex
Aspergillus nidulans FGSC A4, Gene Ontology annotations

A transmembrane heterodimeric protein located in the membrane of the rough endoplasmic reticulum. Both subunits contain GTPase domains with which signal recognition particle interacts. In the presence of GTP and SRP receptor, SRP is released from the ribosome-nascent chain complex.

Identifier: GO:0005785
Synonyms: SR complex
Parent terms: is a membrane protein complex; is a endoplasmic reticulum protein-containing complex; part of rough endoplasmic reticulum membrane
Aspect: cellular component
Evidence codes: IBA biological aspect of ancestor; IEA electronic annotation

Genes annotated directly (2):
- ANIA_06627 (Signal recognition particle receptor subunit alpha): part of, IEA
- ANIA_05819 (Signal recognition particle receptor subunit beta): part of, IBA
